Gene list: integrin alpham-beta2 complex
Species: Homo sapiens
Database: Harmonizome dataset COMPARTMENTS Text-mining Protein Localization Evidence Scores
Description: An integrin complex that comprises one alphaM subunit and one beta2 subunit. (Gene Ontology, GO_0034688)
Set type: cellular component
Association: protein-cellular component associations from automated text-mining of biomedical literature
Measurement: association by text-mining

Genes (35):
ITGAM, SELL, ICAM1, ITGAL, CLEC7A, PLAUR, SELPLG, CD47, MST1, P2RX7, MLN, OR10A4, PTPN6, MAPRE1, STAB2, CCL11, RRAS, FGR, PHYH, C5AR1, AKAP1, F10, SELP, HCK, LRPAP1,
NEUROD1, CLIP1, AKAP13, ITGB2, RALA, VCAM1, AIF1, C3, MPO, PCLAF
